# phosphomevalonate kinase activity

Organism: Dictyostelium discoideum
Source: Gene Ontology annotations
Aspect: molecular function
Evidence codes: IBA biological aspect of ancestor; IEA electronic annotation

Catalysis of the reaction: (R)-5-phosphomevalonate + ATP = (R)-5-diphosphomevalonate + ADP + H+.

Genes annotated directly (1):
- DDB_G0292666 (hypothetical protein): enables, IEA; IBA

Identifier: GO:0004631
Parent terms: is a kinase activity; is a phosphotransferase activity, phosphate group as acceptor
